Organism: Macaca mulatta
Source: Gene Ontology annotations
Aspect: biological process
Evidence codes: IEA electronic annotation

Genes annotated directly (1):
- GDF7 (growth differentiation factor 7): involved in, IEA

GO term: positive regulation of tendon cell differentiation
Any process that activates or increases the frequency, rate or extent of tendon cell differentiation.
Identifier: GO:2001051
Synonyms: positive regulation of muscle attachment cell differentiation
Parent terms: is a positive regulation of cell differentiation; is a regulation of tendon cell differentiation
Regulates: positively regulates tendon cell differentiation
